Disease: arrhythmogenic right ventricular dysplasia 10
Species: Rattus norvegicus
Database: Alliance of Genome Resources disease annotations
Description: An arrhythmogenic right ventricular dysplasia that has material basis in heterozygous mutation in the desmoglein-2 gene (DSG2) on chromosome 18q12.
Identifier: DOID:0110081
Synonyms: arrhythmogenic right ventricular cardiomyopathy 10; arrhythmogenic right ventricular cardiomyopathy, type 10; ARVC10; ARVD10; familial arrhythmogenic right ventricular dysplasia 10
Parent terms: is a arrhythmogenic right ventricular cardiomyopathy; is a autosomal dominant disease
Evidence codes: IEA electronic annotation

Associated genes (1):
- Dsg2 (desmoglein 2): implicated via orthology, IEA based on DSG2 (Hsa), Dsg2 (Mmu)
